Organism: Homo sapiens
Source: ChEA3 tissue library, all tissues
Content: genes co-expressed with the factor in samples of this tissue

Co-expressed genes (300):
UNCX, SCRT1, NEUROG1, FNDC5, ASIC1, DRD2, CDKN1C, MAP6, FIMP1, DLL3, PHF21B, KLHL35, PCBP4, NEFM, ROBO3, TCP10L, MAP1B, LHX5, NACAD, TAGLN3, IGFBPL1, ELAVL3, CHST8, INSM1, DPYSL4,
ELAVL4, NKAIN4, SNN, LINGO1, OLIG3, NICOL1, TMEM163, CNTN2, TAC3, NAV1, CAMKV, KIF5C, CNIH2, EOMES, MYT1, LEMD1, GPC2, ATCAY, INA, MDGA1, NKAIN1, XKR7, RPS15AP38, CPNE9, RP11-325O24.5,
GDAP1L1, TUBA1A, NEFMP1, TPBGL, ZNF48, DISP3, CABP7, STMN2, LHX1, EBF3, LHX2, ZFTA, DDAH2, HES6, GNAZ, KHDRBS3, EBF2, GRM2, RHBDL3, BTBD17, MEX3A, NHLH2, SVBP, TPSG1, TMEM121B,
BRSK2, NEUROD4, GNG8, PRMT8, SRRM4, EFS, KLC1, GNG3, CELF3, IGSF21, ELFN1, DCC, BARHL2, TMEM169, SSBP3, GAREM2, RP11-283C24.2, RAB15, CRMP1, GAL3ST4, RP5-878I13.1, NPIPA3, P2RX3, TUBB3, BASP1,
EBF1, SBK1, CFAP298, DRAXIN, THBS3, RGMB, NME7, CHRNA4, ONECUT3, RND2, TSPAN11, KALRN, NTRK1, INAFM1, GPM6A, NDUFB8, SCRT2, PPP1R1A, NPM1P40, TMEM200B, GREM2, KLHDC8A, SHC2, CNGB1, PTH2,
SPAG11B, CELSR3, EYA2, CACNB3, CTXN1, RSPO3, C1orf122, STMN4, TTC9B, ZNF428, BAALC, GPR153, TP53I11, CUTA, ELAVL2, MAP4K4, MDK, IGDCC3, APC2, SRPK2P1, REM2, LRRC55, FAM171A2, SRRM3, CHRNA3,
CAMK2N2, H3P6, SLIT1, BCL7A, INSM2, AGAP3, ZNF618, NCAM1, THSD7A, STMN3, INKA2, DPYSL3, RTF1, GDI1, MPP3, PAGR1, CELF5, GDF11, CHD7, ADCYAP1, CECR2, HNRNPA1P40, SYT5, NPB, CCER2,
H3-3A, RUFY3, TMEM200C, RTL8C, TCAF1, PAK3, ONECUT2, RP11-542C16.2, ATP6V1G2, MAGEF1, CACNA2D1, TUBB2B, STAG2, DCTN2, NYAP1, MSANTD3-TMEFF1, AF277315.13, MANEAL, LENG9, CCDC112, C14orf132, ARMCX7P, CASTOR3P, SANBR, PPP1R17,
PPP2R5B, SRGAP3, SEZ6L2, DNER, SMARCA4, SYT11, RPL17P25, CPT1C, SEMA5B, DBNDD1, LRRC4C, FAM110A, GTF2IP1, ST18, AFAP1, AC073657.1, ARID3B, FAM131C, CRABP1, SOX11, GNG4, MAP2, VSTM2B, ZNF302, EFNA3,
TTLL6, DACH1, MORN4, DPYSL5, CTNND2, RBP1, RCOR2, ZFHX4, MIDN, GDF1, SHD, SINHCAFP3, BICD1, ZFHX2, GREB1L, ANKS1B, ROBO1, FAM89B, VPS37D, KCNN1, GAP43, PRKCG, JPT1, MAGED4B, RBP7,
CTD-2218G20.1, AGPAT4, DUSP8, DTX3, KLHDC8B, NMNAT2, PRDX2, TENM4, FSCN1, PAX2, EPHB2, ZNF579, NFASC, RPS15AP11, RIMS3, AC007365.4, PLXNA3, CHN2, RPAIN, CREG2, L1CAM, RP11-34P1.2, POU3F1, REEP2, ANK2,
KLF7, TCEAL4, RPS6KL1, KCNT2, ADGRG1, RPL37A, UBE2E3, ACTR1A, POU4F1, ZSCAN18, CRH, AL132640.1, BEND5, ZNF738, DENND6B, DBN1, PCDHA1, LRRIQ1, CDK20, MARCKSL1, DALRD3, TRIM62, OR8B1P, PURG, TCEAL5

Transcription factor: NHLH1 (nescient helix-loop-helix 1)
